# integrin alpha3-beta1 complex

Organism: Homo sapiens
Source: Gene Ontology annotations
Aspect: cellular component
Evidence codes: IDA direct assay; IMP mutant phenotype

An integrin complex that comprises one alpha3 subunit and one beta1 subunit.

Genes annotated directly (2):
- ITGA3 (integrin subunit alpha 3): part of, IMP PMID:24220332; IDA PMID:25063885
- ITGB1 (integrin subunit beta 1): part of, IDA PMID:24220332; IDA PMID:25063885

Identifier: GO:0034667
Synonyms: alpha3-beta1 integrin complex; VLA-3 complex
Parent terms: is a integrin complex
